Organism: Homo sapiens
Source: Alliance of Genome Resources disease annotations
Evidence codes: IAGP association of genotype and phenotype

Associated genes (1):
- D2HGDH (D-2-hydroxyglutarate dehydrogenase): implicated, IAGP

Disease: D-2-hydroxyglutaric aciduria 1
A D-2-hydroxyglutaric aciduria that has material basis in homozygous or compound heterozygous mutation in D2HGDH on 2q37.3.
Identifier: DOID:0111351
Synonyms: D2HGA1; D2HGDH-RELATED CONDITION
Parent terms: is a D-2-hydroxyglutaric aciduria; is a autosomal recessive disease
